Disease: ataxia-oculomotor apraxia 4
Species: Danio rerio
Database: Alliance of Genome Resources disease annotations
Description: An autosomal recessive cerebellar ataxia that is characterized by onset of dystonia and ataxia in the first decade and that has material basis in homozygous or compound heterozygous mutation in the PNKP gene on chromosome 19q13.
Identifier: DOID:0081383
Synonyms: AOA4; ataxia-oculomotor apraxia type 4; ataxia with oculomotor apraxia type 4
Parent terms: is a autosomal recessive cerebellar ataxia; is a apraxia; is a ataxia telangiectasia; is a Hereditary Eye Diseases
Evidence codes: IEA electronic annotation

Associated genes (1):
- pnkp (polynucleotide kinase 3'-phosphatase): implicated via orthology, IEA based on PNKP (Dme), PNKP (Hsa)
